# apoptosis fails to occur WBPhenotype:0000184

Organism: Caenorhabditis elegans
Source: WormEnrichr library Phenotypes WormBase 2018
Set type: genes associated with a phenotype

Genes (91):
- rps-3A (Small ribosomal subunit protein eS1)
- chs-1 (Chitin synthase chs-1)
- egl-1 (Programmed cell death activator egl-1)
- trcs-2 (TRansport of membrane to Cell Surface)
- arf-1 (ADP-ribosylation factor 1-like 2)
- puf-3 (PUM-HD domain-containing protein)
- cdc-25.1 (M-phase inducer phosphatase cdc-25.1)
- fath-1 (Fatty acid 2-hydroxylase)
- tbg-1 (Tubulin gamma chain)
- rps-8 (Small ribosomal subunit protein eS8)
- nmy-2 (Myosin-11)
- atm-1 (Serine/threonine-protein kinase ATM)
- rps-7 (Small ribosomal subunit protein eS7)
- mom-1 (Protein-serine O-palmitoleoyltransferase porcupine)
- mog-5 (putative pre-mRNA-splicing factor ATP-dependent RNA helicase mog-5)
- C25A1.16 (uncharacterized protein)
- F43G9.19 (ncRNA)
- rpl-26 (Large ribosomal subunit protein uL24)
- lin-35 (Retinoblastoma-like protein homolog lin-35)
- rps-26 (Small ribosomal subunit protein eS26)
- exos-3 (Exosome complex component RRP40)
- ctps-1 (CTP synthase)
- rpl-12 (Large ribosomal subunit protein uL11)
- efl-1 (E2F/DP family winged-helix DNA-binding domain-containing protein)
- snr-5 (putative small nuclear ribonucleoprotein F)
- act-4 (Actin;Actin-4)
- F58D2.2 (VWFD domain-containing protein)
- tra-2 (Sex-determining transformer protein 2)
- fem-3 (Sex-determination protein fem-3)
- rpl-31 (Large ribosomal subunit protein eL31)
- eif-3.C (Eukaryotic translation initiation factor 3 subunit C)
- ubq-2 (Ubiquitin)
- inx-8 (Innexin-8)
- dnj-11 (DnaJ homolog subfamily C member 2)
- ced-4 (Cell death protein 4)
- noca-1 (Non-centrosomal microtubule array protein 1)
- rpl-19 (Large ribosomal subunit protein eL19)
- ced-3 (Cell death protein 3 subunit p17)
- lpin-1 (LNS2/PITP domain-containing protein)
- ces-1 (C2H2-type domain-containing protein)
- Y48G8AL.7 (Origin recognition complex subunit 6)
- inx-9 (Innexin)
- rps-6 (Small ribosomal subunit protein eS6)
- rbx-1 (RING-box protein 1)
- mup-4 (Transmembrane matrix receptor MUP-4)
- C48D1.12 (ncRNA)
- hlh-3 (Helix-loop-helix protein 3)
- vha-11 (V-type proton ATPase subunit C)
- F43G9.14 (ncRNA)
- rpl-39 (Large ribosomal subunit protein eL39)
- ect-2 (Protein ECT2)
- pcyt-1 (Putative choline-phosphate cytidylyltransferase;choline-phosphate cytidylyltransferase)
- rpl-15 (Large ribosomal subunit protein eL15)
- trcs-1 (Alpha/beta hydrolase fold-3 domain-containing protein)
- eif-2beta (Eukaryotic translation initiation factor 2 subunit 2)
- sex-1 (Steroid hormone receptor family member cnr14)
- pars-1 (proline--tRNA ligase)
- hlh-2 (Helix-loop-helix protein hlh-2)
- grl-10 (Ground-like domain-containing protein)
- hsp-1 (Heat shock protein hsp-1)
- inx-14 (Innexin-14)
- ostb-1 (Dolichyl-diphosphooligosaccharide--protein glycosyltransferase 48 kDa subunit)
- eif-3.I (Eukaryotic translation initiation factor 3 subunit I;Serine-threonine kinase receptor-associated protein)
- F58D2.4 (uncharacterized protein)
- ina-1 (Integrin alpha ina-1)
- mab-5 (Homeobox protein mab-5)
- ces-2 (Transcription factor ces-2)
- mcd-1 (Modifier of cell death)
- ZC434.4 (Ribosomal RNA-processing protein 7 homolog)
- rps-19 (Small ribosomal subunit protein eS19)
- C48D1.1 (Zer-1-like leucine-rich repeats region domain-containing protein)
- lsm-5 (U6 snRNA-associated Sm-like protein LSm5)
- rpl-10a (Large ribosomal subunit protein uL1)
- rps-5 (Small ribosomal subunit protein uS7)
- gadr-1 (pseudo)
- F58D2.5 (Macro domain-containing protein)
- snr-7 (putative small nuclear ribonucleoprotein G)
- fasn-1 (Fatty acid synthase)
- rpl-17 (Large ribosomal subunit protein uL22)
- rps-23 (Small ribosomal subunit protein uS12)
- rps-27A (Ubiquitin-like protein 1)
- eef-1A.1 (Elongation factor 1-alpha)
- pbs-2 (Proteasome subunit beta)
- rps-9 (Small ribosomal subunit protein uS4)
- csn-6 (COP9 signalosome complex subunit 6)
- 21ur-12992 (ncRNA)
- vps-4 (vesicle-fusing ATPase)
- nola-3 (Putative H/ACA ribonucleoprotein complex subunit 3)
- rps-10 (Plectin/eS10 N-terminal domain-containing protein)
- rho-1 (Ras-like GTP-binding protein rhoA)
- ccnk-1 (Cyclin-like domain-containing protein)
